ribophagy
Dictyostelium discoideum, Gene Ontology annotations

The selective degradation of mature ribosomes by macroautophagy.

Identifier: GO:0034517
Parent terms: is a macroautophagy
Aspect: biological process
Evidence codes: IBA biological aspect of ancestor

Genes annotated directly (1):
- DDB_G0285767 (hypothetical protein): involved in, IBA
